Gene set: Glutaric acidemia type II
Species: Homo sapiens
Database: Enrichr library Rare Diseases AutoRIF ARCHS4 Predictions
Set type: genes associated with a disease
Resource: https://amp.pharm.mssm.edu/geneshot/

Genes (200):
CYP2J2, ACSS2, HAO2, APOC4-APOC2, C4BPA, PFKFB1, SERPIND1, SEPHS2, CYP8B1, HRG, SERPINC1, C9, APOC1, SLCO1B1, F2, SERPINA7, CES2, HPN, HAO1, MTARC2, CYP2C18, C6, PLG, UROC1, FMO3,
NR1H4, AGT, ADH1C, BAAT, KNG1, ACADVL, ESRRA, SLC25A47, PCK2, FGL1, ITIH4, C8A, ALDH4A1, SERPINA11, ACY1, CFHR5, C8B, SERPINA1, POR, ARG1, APCS, GLYCTK, RBP4, F12, CYP4F2,
ASL, APOF, CES1, ITIH2, MST1, MTND4P20, GLYAT, ACSM2A, UGT2B4, PLGLB2, G6PC1, MLXIPL, MAOB, TDO2, SLC39A14, ASGR2, CFHR2, FMO5, APOC3, PRODH2, PON1, SEC16B, UGT2B10, PGM1, MAT1A,
CYP4F12, F11, C3P1, C4B, LRP5, CYP2C9, ACADS, VTN, APOC2, ITIH1, HP, HJV, AGPAT2, GYS2, SHMT1, SDHA, SLC22A7, RP5-966M1.6, SERPINA5, SERPINF2, ACAA1, ADH6, CPB2, CFHR3, HGFAC,
BHMT2, AGXT, ITIH3, CFHR4, HNF4A, SLC38A3, CYP2D6, PCYT2, INHBC, EHHADH, ADH1A, UGT1A4, GJB1, ALB, HYAL1, ACSM5, AKR1C4, FGB, C2, RP4-608O15.3, APOH, EPHX1, SLC2A2, ALDH1L1, ACSM2B,
ADH4, ASGR1, SLC25A10, AGXT2, MBL2, CLUH, ABCG5, CYP4A11, ABCG8, RETSAT, HGD, SERPINA4, NR1I2, FABP1, APOA5, TMT1A, TF, FGG, ABCC6, MST1P2, AFM, F13B, ACOT12, F7, FGA,
PCK1, TFR2, STBD1, SAA4, CFI, ECHDC2, SLC28A1, ACOX2, TST, CFB, PROC, SLC22A1, KHK, ADH1B, ABCB4, SLC27A2, C4A, ANGPTL3, F9, AADAC, HPD, FTCD, TCEA3, PC, CYP2E1,
AMBP, AMDHD1, TAT, GPT, CYP2C8, NAT2, HPX, HPR, ORM2, UGT2B7, AOX1, DPYS, ADI1, TMPRSS6, SELENOP, HSD17B6, ORM1, ANG, REEP6, A1CF, LDHD, PAH, CMBL, SLC17A4, ENTPD5
